P02756 N acetylglucosamine metabolism
Mus musculus, miEAA, miRWalk Pathways mature

microRNAs (2):
mmu-miR-136-5p, mmu-miR-223-3p
